Organism: Gallus gallus
Source: Gene Ontology annotations
Aspect: biological process
Evidence codes: IBA biological aspect of ancestor; IEA electronic annotation

Genes annotated directly (3):
- IFT140 (intraflagellar transport 140): involved in, IBA; IEA
- IFT43 (intraflagellar transport 43): involved in, IBA; IEA
- WDR35 (WD repeat domain 35): involved in, IBA; IEA

Genes annotated directly: involved in, IBA (5):
DYL1 DYL2 IFT122 LOC100858984 TTC21B

Genes annotated directly: involved in, IEA (9):
WDR34, WDR19, ICK, LOC107051449, WDR60, IFT27, DYNC2LI1, TCTEX1D2, GRK2

GO term: intraciliary retrograde transport
The directed movement of large protein complexes along microtubules from the tip of a cilium (also called flagellum) toward the cell body, mediated by motor proteins.
Identifier: GO:0035721
Synonyms: intraflagellar retrograde transport
Parent terms: is a intraciliary transport
